Gene list: MP_DECREASED_MECHANICAL_NOCICEPTIVE_THRESHOLD
Species: Mus musculus
Database: MSigDB 2026.2.Mm, Mammalian Phenotype Ontology
Description: a lower than average point at which mechanical pain sensation is first detectable
Exact source: MP:0020954

Members (7):
- Cd200l2 (CD200 molecule like 2)
- Cd200r1 (CD200 receptor 1)
- Gabrg1 (gamma-aminobutyric acid type A receptor subunit gamma 1)
- Ntn3 (netrin 3)
- Rab7 (RAB7, member RAS oncogene family)
- Scn9a (sodium channel, voltage-gated, type IX, alpha)
- Tecpr2 (tectonin beta-propeller repeat containing 2)
